immune response (GO:0006955)
Homo sapiens, miEAA, GO Annotations indirect mature

microRNAs (1617):
hsa-miR-3910, hsa-miR-6878-5p, hsa-miR-4666a-5p, hsa-miR-29a-3p, hsa-miR-214-5p, hsa-miR-7853-5p, hsa-miR-601, hsa-miR-548j-3p, hsa-miR-3165, hsa-miR-6741-3p, hsa-miR-641, hsa-miR-7849-3p, hsa-miR-1245a, hsa-miR-632, hsa-miR-4302, hsa-miR-4327, hsa-miR-4276, hsa-miR-590-5p, hsa-miR-942-3p, hsa-miR-548f-5p, hsa-miR-6780a-5p, hsa-miR-18a-5p, hsa-miR-371a-5p, hsa-miR-659-5p, hsa-miR-6126,
hsa-miR-4640-5p, hsa-miR-181d-3p, hsa-miR-548aj-5p, hsa-miR-141-5p, hsa-miR-5010-5p, hsa-miR-2276-3p, hsa-miR-4655-5p, hsa-miR-526b-5p, hsa-miR-3122, hsa-miR-6760-3p, hsa-miR-4723-5p, hsa-miR-548az-3p, hsa-miR-148a-5p, hsa-miR-6773-5p, hsa-miR-6775-5p, hsa-miR-6847-3p, hsa-miR-3163, hsa-miR-3158-5p, hsa-miR-217-5p, hsa-miR-151b, hsa-miR-544a, hsa-miR-4659a-3p, hsa-miR-3155b, hsa-miR-556-5p, hsa-miR-6791-3p,
hsa-miR-4513, hsa-miR-6512-3p, hsa-miR-4804-5p, hsa-miR-4695-3p, hsa-miR-3188, hsa-miR-448, hsa-miR-181b-3p, hsa-miR-3132, hsa-miR-3940-3p, hsa-miR-4441, hsa-miR-1257, hsa-miR-6729-5p, hsa-miR-3199, hsa-miR-197-3p, hsa-miR-6837-3p, hsa-miR-93-3p, hsa-miR-380-3p, hsa-miR-4434, hsa-miR-7-2-3p, hsa-miR-590-3p, hsa-miR-6884-5p, hsa-miR-616-5p, hsa-miR-7844-5p, hsa-miR-4723-3p, hsa-miR-4743-5p,
hsa-miR-181a-2-3p, hsa-miR-660-3p, hsa-let-7i-5p, hsa-miR-6820-3p, hsa-miR-190b-5p, hsa-miR-5684, hsa-miR-3934-5p, hsa-miR-4477a, hsa-miR-6715b-5p, hsa-miR-4480, hsa-miR-7159-5p, hsa-miR-221-3p, hsa-miR-550b-2-5p, hsa-miR-8065, hsa-miR-186-5p, hsa-miR-518e-5p, hsa-miR-3529-3p, hsa-miR-204-5p, hsa-miR-584-3p, hsa-miR-6740-3p, hsa-miR-3609, hsa-miR-6879-3p, hsa-miR-5197-3p, hsa-miR-1292-3p, hsa-miR-5189-5p,
hsa-miR-4649-5p, hsa-miR-4539, hsa-miR-4768-5p, hsa-miR-1237-3p, hsa-miR-6501-3p, hsa-miR-1273h-5p, hsa-miR-5007-5p, hsa-miR-548ag, hsa-miR-6812-3p, hsa-miR-3619-5p, hsa-miR-629-3p, hsa-miR-548s, hsa-miR-6750-3p, hsa-miR-5087, hsa-miR-4524b-3p, hsa-miR-6840-3p, hsa-miR-613, hsa-miR-27b-5p, hsa-miR-326, hsa-miR-5693, hsa-miR-130b-5p, hsa-miR-4524b-5p, hsa-miR-4700-5p, hsa-miR-6880-5p, hsa-miR-5090,
hsa-miR-708-5p, hsa-miR-6514-5p, hsa-miR-4724-5p, hsa-miR-5581-3p, hsa-miR-181d-5p, hsa-miR-4668-5p, hsa-miR-4789-3p, hsa-miR-138-1-3p, hsa-miR-1271-5p, hsa-miR-6775-3p, hsa-miR-6134, hsa-miR-7843-3p, hsa-miR-5010-3p, hsa-miR-208a-5p, hsa-miR-5692b, hsa-miR-8485, hsa-miR-3200-5p, hsa-miR-2276-5p, hsa-miR-130a-3p, hsa-miR-668-5p, hsa-miR-520b-3p, hsa-miR-1909-3p, hsa-miR-1289, hsa-miR-4732-3p, hsa-miR-5590-3p,
hsa-miR-513c-3p, hsa-miR-383-3p, hsa-miR-219b-3p, hsa-miR-6504-3p, hsa-miR-3679-5p, hsa-miR-8052, hsa-miR-623, hsa-miR-6782-3p, hsa-miR-32-5p, hsa-miR-645, hsa-miR-3974, hsa-miR-4798-3p, hsa-miR-520h, hsa-miR-548ar-3p, hsa-miR-3162-3p, hsa-miR-221-5p, hsa-let-7c-5p, hsa-miR-3941, hsa-miR-222-5p, hsa-miR-515-5p, hsa-miR-7114-5p, hsa-miR-519e-3p, hsa-miR-622, hsa-miR-4534, hsa-miR-5579-5p,
hsa-miR-7111-3p, hsa-miR-301b-5p, hsa-miR-526a-5p, hsa-miR-518d-5p, hsa-miR-1299, hsa-miR-6867-5p, hsa-miR-101-3p, hsa-miR-2682-5p, hsa-miR-5192, hsa-miR-302b-5p, hsa-miR-924, hsa-miR-520c-3p, hsa-miR-1224-3p, hsa-miR-7113-3p, hsa-miR-200a-5p, hsa-miR-5000-3p, hsa-miR-8081, hsa-miR-1207-5p, hsa-miR-223-3p, hsa-miR-4308, hsa-let-7b-3p, hsa-miR-2114-5p, hsa-miR-30e-3p, hsa-miR-502-5p, hsa-miR-3126-5p,
hsa-miR-6808-5p, hsa-miR-6513-3p, hsa-miR-96-5p, hsa-miR-889-3p, hsa-miR-3922-5p, hsa-miR-605-5p, hsa-miR-6501-5p, hsa-miR-6842-3p, hsa-miR-2277-3p, hsa-miR-5698, hsa-miR-6858-5p, hsa-miR-626, hsa-miR-520e-3p, hsa-miR-3681-3p, hsa-miR-4268, hsa-miR-6808-3p, hsa-miR-593-3p, hsa-miR-1913, hsa-miR-3150b-3p, hsa-miR-3160-3p, hsa-miR-3938, hsa-miR-6890-3p, hsa-miR-873-5p, hsa-miR-7845-5p, hsa-miR-6729-3p,
hsa-miR-4526, hsa-miR-449b-5p, hsa-miR-126-5p, hsa-miR-140-3p, hsa-miR-302d-3p, hsa-miR-3927-3p, hsa-miR-550a-5p, hsa-miR-4726-3p, hsa-miR-5006-5p, hsa-miR-6773-3p, hsa-miR-4429, hsa-miR-6763-5p, hsa-miR-4325, hsa-miR-139-5p, hsa-miR-423-3p, hsa-miR-150-5p, hsa-miR-5589-3p, hsa-miR-3929, hsa-miR-106a-3p, hsa-miR-26b-5p, hsa-miR-568, hsa-miR-4731-3p, hsa-miR-34c-5p, hsa-miR-196a-5p, hsa-miR-3666,
hsa-miR-127-3p, hsa-miR-98-5p, hsa-miR-372-5p, hsa-miR-3690, hsa-miR-4286, hsa-miR-519e-5p, hsa-miR-98-3p, hsa-miR-6819-3p, hsa-miR-302d-5p, hsa-miR-4284, hsa-miR-4772-3p, hsa-miR-3123, hsa-miR-222-3p, hsa-miR-141-3p, hsa-miR-1247-3p, hsa-miR-636, hsa-miR-4755-5p, hsa-miR-4468, hsa-miR-4418, hsa-miR-139-3p, hsa-miR-1224-5p, hsa-miR-6829-5p, hsa-miR-6836-5p, hsa-miR-153-5p, hsa-miR-4754,
hsa-miR-181b-5p, hsa-miR-185-5p, hsa-miR-374b-5p, hsa-miR-4688, hsa-miR-6751-3p, hsa-miR-520d-3p, hsa-miR-1277-3p, hsa-miR-4531, hsa-miR-4689, hsa-miR-675-3p, hsa-miR-197-5p, hsa-miR-4795-3p, hsa-miR-193b-3p, hsa-miR-6755-3p, hsa-miR-296-5p, hsa-miR-8054, hsa-miR-6753-5p, hsa-miR-548p, hsa-miR-6777-3p, hsa-miR-411-3p, hsa-miR-4508, hsa-miR-610, hsa-miR-6124, hsa-miR-4787-3p, hsa-miR-7157-5p,
hsa-miR-651-3p, hsa-miR-6735-5p, hsa-miR-6780b-3p, hsa-miR-486-3p, hsa-miR-6506-5p, hsa-miR-4659a-5p, hsa-miR-4710, hsa-miR-4800-5p, hsa-miR-206, hsa-miR-3178, hsa-miR-548q, hsa-miR-548az-5p, hsa-miR-6818-3p, hsa-miR-875-3p, hsa-miR-320a-3p, hsa-miR-4761-3p, hsa-miR-5093, hsa-miR-18a-3p, hsa-miR-574-5p, hsa-miR-4279, hsa-miR-6811-3p, hsa-miR-6870-5p, hsa-miR-4748, hsa-miR-8079, hsa-miR-5583-3p,
hsa-miR-5006-3p, hsa-miR-548a-3p, hsa-miR-612, hsa-miR-146b-5p, hsa-miR-3682-3p, hsa-miR-6739-5p, hsa-miR-520g-3p, hsa-miR-3134, hsa-miR-4722-5p, hsa-let-7a-5p, hsa-miR-548at-5p, hsa-miR-548am-3p, hsa-miR-4436a, hsa-let-7d-5p, hsa-miR-6823-3p, hsa-miR-4695-5p, hsa-miR-6728-3p, hsa-let-7e-5p, hsa-miR-370-3p, hsa-miR-4256, hsa-miR-570-3p, hsa-miR-3175, hsa-miR-433-3p, hsa-miR-7154-5p, hsa-miR-1252-5p,
hsa-miR-6742-5p, hsa-miR-215-5p, hsa-miR-384, hsa-miR-1295b-5p, hsa-miR-3689f, hsa-miR-4738-3p, hsa-miR-4439, hsa-miR-6879-5p, hsa-miR-499a-5p, hsa-miR-628-5p, hsa-miR-603, hsa-miR-4504, hsa-miR-6802-3p, hsa-miR-140-5p, hsa-miR-657, hsa-miR-1293, hsa-miR-455-5p, hsa-miR-6889-3p, hsa-miR-541-5p, hsa-miR-216a-3p, hsa-miR-148a-3p, hsa-miR-6744-3p, hsa-miR-3671, hsa-miR-199a-5p, hsa-miR-3180-5p,
hsa-miR-6798-5p, hsa-miR-550b-3p, hsa-miR-5197-5p, hsa-miR-3167, hsa-miR-4636, hsa-miR-4476, hsa-miR-6852-5p, hsa-miR-409-5p, hsa-miR-3182, hsa-miR-6881-3p, hsa-miR-762, hsa-miR-501-5p, hsa-miR-1307-3p, hsa-miR-484, hsa-miR-532-3p, hsa-miR-548e-3p, hsa-miR-1260b, hsa-miR-27a-5p, hsa-miR-3120-3p, hsa-miR-3960, hsa-miR-5001-3p, hsa-miR-4707-3p, hsa-miR-298, hsa-miR-7846-3p, hsa-miR-6507-3p,
hsa-miR-1305, hsa-miR-4275, hsa-miR-8055, hsa-miR-6722-5p, hsa-miR-4793-5p, hsa-miR-8058, hsa-miR-1303, hsa-miR-6754-3p, hsa-miR-1276, hsa-miR-588, hsa-miR-6846-5p, hsa-miR-6801-5p, hsa-miR-5008-5p, hsa-miR-3065-3p, hsa-miR-1205, hsa-miR-323a-3p, hsa-miR-218-5p, hsa-miR-6832-3p, hsa-miR-424-5p, hsa-miR-376b-5p, hsa-miR-564, hsa-miR-6738-3p, hsa-miR-181a-5p, hsa-miR-5708, hsa-miR-211-5p,
hsa-miR-650, hsa-miR-361-5p, hsa-miR-615-3p, hsa-miR-30a-3p, hsa-miR-3678-3p, hsa-miR-5008-3p, hsa-miR-1343-5p, hsa-miR-3187-5p, hsa-miR-4467, hsa-miR-511-3p, hsa-miR-99b-5p, hsa-miR-548au-3p, hsa-miR-6769a-5p, hsa-miR-3689b-3p, hsa-miR-19b-2-5p, hsa-miR-5584-5p, hsa-miR-370-5p, hsa-miR-454-3p, hsa-miR-3190-5p, hsa-miR-323b-3p, hsa-miR-6829-3p, hsa-miR-3192-5p, hsa-miR-509-3p, hsa-miR-495-5p, hsa-miR-3140-3p,
hsa-miR-4768-3p, hsa-miR-3129-5p, hsa-miR-582-5p, hsa-miR-490-5p, hsa-miR-33a-3p, hsa-miR-32-3p, hsa-miR-6715a-3p, hsa-miR-3688-3p, hsa-miR-6733-3p, hsa-miR-1298-5p, hsa-miR-3145-5p, hsa-miR-4535, hsa-miR-204-3p, hsa-miR-4288, hsa-let-7b-5p, hsa-miR-146a-3p, hsa-miR-548n, hsa-miR-4454, hsa-miR-4643, hsa-miR-1264, hsa-miR-522-3p, hsa-miR-4505, hsa-miR-302a-3p, hsa-miR-4262, hsa-miR-4493,
hsa-miR-6813-3p, hsa-miR-4708-5p, hsa-miR-548x-5p, hsa-miR-211-3p, hsa-miR-769-3p, hsa-miR-10b-5p, hsa-miR-3926, hsa-miR-6750-5p, hsa-miR-500b-3p, hsa-miR-6873-3p, hsa-miR-369-5p, hsa-miR-4674, hsa-miR-6724-5p, hsa-miR-642a-5p, hsa-miR-4269, hsa-miR-4653-5p, hsa-miR-587, hsa-miR-1249-5p, hsa-miR-4524a-5p, hsa-miR-4536-5p, hsa-miR-570-5p, hsa-miR-6824-3p, hsa-miR-99a-5p, hsa-miR-661, hsa-miR-6855-3p,
hsa-miR-4498, hsa-miR-4525, hsa-miR-6086, hsa-miR-155-5p, hsa-miR-3928-3p, hsa-miR-6731-5p, hsa-miR-4503, hsa-miR-4328, hsa-miR-29c-3p, hsa-miR-4447, hsa-miR-6883-5p, hsa-miR-3976, hsa-miR-149-3p, hsa-miR-1250-3p, hsa-miR-6499-3p, hsa-miR-548as-3p, hsa-miR-520f-3p, hsa-miR-3661, hsa-miR-6845-5p, hsa-miR-519b-3p, hsa-miR-941, hsa-miR-548ae-3p, hsa-miR-5571-3p, hsa-miR-4486, hsa-miR-150-3p,
hsa-miR-548u, hsa-miR-451b, hsa-miR-6849-3p, hsa-miR-6509-3p, hsa-miR-6754-5p, hsa-miR-5702, hsa-miR-26a-5p, hsa-miR-3916, hsa-miR-4656, hsa-miR-5695, hsa-miR-8075, hsa-miR-522-5p, hsa-miR-4667-5p, hsa-miR-362-3p, hsa-miR-4423-3p, hsa-miR-31-5p, hsa-miR-548aa, hsa-miR-6821-5p, hsa-miR-8069, hsa-miR-498-5p, hsa-miR-101-5p, hsa-miR-367-5p, hsa-miR-10a-5p, hsa-miR-571, hsa-miR-33b-3p,
hsa-miR-638, hsa-miR-3691-5p, hsa-miR-4797-5p, hsa-miR-1587, hsa-miR-1911-5p, hsa-miR-3975, hsa-miR-122-5p, hsa-miR-297, hsa-miR-551b-5p, hsa-miR-485-5p, hsa-miR-521, hsa-miR-1185-1-3p, hsa-miR-627-3p, hsa-miR-6804-5p, hsa-miR-330-3p, hsa-miR-4786-5p, hsa-miR-4294, hsa-miR-22-5p, hsa-miR-216a-5p, hsa-miR-6887-5p, hsa-miR-4735-5p, hsa-miR-6756-5p, hsa-miR-4293, hsa-miR-3664-5p, hsa-miR-3156-5p,
hsa-miR-2681-5p, hsa-miR-5047, hsa-miR-6770-5p, hsa-miR-3663-5p, hsa-miR-4635, hsa-miR-34c-3p, hsa-miR-890, hsa-miR-761, hsa-miR-7113-5p, hsa-miR-371b-5p, hsa-miR-3921, hsa-miR-149-5p, hsa-miR-4684-5p, hsa-miR-5589-5p, hsa-miR-4264, hsa-miR-1253, hsa-miR-4520-2-3p, hsa-miR-6762-3p, hsa-miR-877-3p, hsa-let-7f-2-3p, hsa-miR-4317, hsa-miR-145-3p, hsa-miR-5196-5p, hsa-miR-4514, hsa-miR-541-3p,
hsa-miR-200b-5p, hsa-miR-6777-5p, hsa-miR-544b, hsa-miR-183-5p, hsa-miR-15a-5p, hsa-miR-19b-1-5p, hsa-miR-1296-3p, hsa-miR-3672, hsa-miR-30a-5p, hsa-miR-182-5p, hsa-miR-7112-5p, hsa-miR-492, hsa-miR-4790-5p, hsa-miR-4420, hsa-miR-124-5p, hsa-miR-191-5p, hsa-miR-301b-3p, hsa-miR-1915-3p, hsa-miR-4474-3p, hsa-miR-5011-5p, hsa-miR-301a-5p, hsa-miR-105-5p, hsa-miR-6834-5p, hsa-miR-671-5p, hsa-miR-7515,
hsa-miR-4784, hsa-miR-4659b-5p, hsa-miR-7160-5p, hsa-miR-4796-3p, hsa-miR-500a-5p, hsa-miR-3928-5p, hsa-miR-421, hsa-miR-24-3p, hsa-miR-7161-3p, hsa-miR-3617-5p, hsa-miR-450b-5p, hsa-miR-3151-5p, hsa-miR-20b-5p, hsa-miR-377-5p, hsa-miR-1185-5p, hsa-miR-100-5p, hsa-miR-769-5p, hsa-miR-4713-3p, hsa-miR-4670-3p, hsa-miR-106b-5p, hsa-miR-6884-3p, hsa-miR-760, hsa-miR-5697, hsa-miR-365b-5p, hsa-miR-6809-3p,
hsa-miR-6088, hsa-miR-3194-5p, hsa-miR-145-5p, hsa-miR-1225-3p, hsa-miR-483-3p, hsa-miR-1294, hsa-miR-4435, hsa-miR-6815-3p, hsa-miR-7703, hsa-miR-6514-3p, hsa-miR-3150a-3p, hsa-miR-219b-5p, hsa-miR-218-1-3p, hsa-miR-8066, hsa-miR-6758-3p, hsa-miR-4755-3p, hsa-miR-525-5p, hsa-miR-320e, hsa-miR-7855-5p, hsa-miR-4766-5p, hsa-miR-6761-3p, hsa-miR-514a-5p, hsa-miR-6864-5p, hsa-miR-545-3p, hsa-miR-5089-5p,
hsa-miR-4511, hsa-miR-3157-5p, hsa-miR-3667-5p, hsa-miR-3155a, hsa-miR-4753-5p, hsa-miR-4438, hsa-miR-6822-5p, hsa-miR-4722-3p, hsa-miR-548k, hsa-miR-4287, hsa-miR-126-3p, hsa-miR-1228-3p, hsa-miR-4645-5p, hsa-miR-660-5p, hsa-miR-377-3p, hsa-miR-130b-3p, hsa-miR-455-3p, hsa-miR-542-5p, hsa-miR-4295, hsa-miR-154-5p, hsa-miR-1225-5p, hsa-miR-5787, hsa-miR-4677-3p, hsa-miR-656-3p, hsa-miR-3183,
hsa-miR-605-3p, hsa-miR-8064, hsa-miR-4714-3p, hsa-miR-363-5p, hsa-miR-6785-5p, hsa-miR-1301-3p, hsa-miR-497-5p, hsa-miR-620, hsa-miR-3130-3p, hsa-miR-6781-5p, hsa-miR-936, hsa-miR-548ap-3p, hsa-miR-6838-5p, hsa-miR-518f-5p, hsa-miR-3135b, hsa-miR-10b-3p, hsa-miR-937-5p, hsa-miR-7109-5p, hsa-miR-129-1-3p, hsa-miR-4680-5p, hsa-miR-1270, hsa-miR-19a-5p, hsa-miR-16-2-3p, hsa-miR-744-5p, hsa-miR-3924,
hsa-miR-3685, hsa-miR-4477b, hsa-miR-1275, hsa-miR-6736-5p, hsa-miR-5582-5p, hsa-miR-7157-3p, hsa-miR-4330, hsa-miR-4789-5p, hsa-miR-1184, hsa-miR-4522, hsa-miR-450a-2-3p, hsa-miR-5003-5p, hsa-miR-186-3p, hsa-miR-9-3p, hsa-miR-8084, hsa-miR-6788-3p, hsa-miR-125b-1-3p, hsa-miR-30c-1-3p, hsa-miR-143-3p, hsa-miR-4786-3p, hsa-miR-561-3p, hsa-miR-30b-3p, hsa-miR-5706, hsa-miR-6830-3p, hsa-miR-4310,
hsa-miR-3688-5p, hsa-miR-4500, hsa-miR-548t-3p, hsa-miR-208b-5p, hsa-miR-6791-5p, hsa-miR-4677-5p, hsa-miR-376c-5p, hsa-miR-202-3p, hsa-miR-1226-3p, hsa-miR-6784-5p, hsa-miR-506-3p, hsa-miR-302a-5p, hsa-miR-4752, hsa-miR-6727-3p, hsa-miR-320c, hsa-miR-214-3p, hsa-miR-4790-3p, hsa-miR-548z, hsa-miR-490-3p, hsa-miR-6895-3p, hsa-miR-193b-5p, hsa-miR-188-5p, hsa-miR-22-3p, hsa-miR-939-3p, hsa-miR-378a-3p,
hsa-miR-653-3p, hsa-miR-215-3p, hsa-miR-3154, hsa-miR-4315, hsa-miR-6861-3p, hsa-miR-548g-3p, hsa-miR-92a-2-5p, hsa-miR-7856-5p, hsa-miR-4652-5p, hsa-miR-6823-5p, hsa-miR-524-5p, hsa-miR-374a-3p, hsa-miR-7854-3p, hsa-miR-4638-3p, hsa-miR-1227-3p, hsa-miR-30b-5p, hsa-miR-517-5p, hsa-miR-93-5p, hsa-miR-194-5p, hsa-miR-7151-5p, hsa-miR-296-3p, hsa-miR-4641, hsa-miR-3162-5p, hsa-miR-4665-5p, hsa-miR-184,
hsa-let-7g-5p, hsa-miR-7153-3p, hsa-miR-510-3p, hsa-miR-7154-3p, hsa-miR-6795-5p, hsa-miR-135b-5p, hsa-miR-4478, hsa-miR-3689b-5p, hsa-miR-508-3p, hsa-miR-4517, hsa-miR-4469, hsa-miR-4772-5p, hsa-miR-4654, hsa-miR-3605-5p, hsa-miR-4726-5p, hsa-miR-6768-5p, hsa-miR-4632-5p, hsa-miR-494-5p, hsa-miR-939-5p, hsa-miR-3689c, hsa-miR-188-3p, hsa-miR-6894-5p, hsa-miR-1827, hsa-miR-103a-3p, hsa-miR-3913-5p,
hsa-miR-6499-5p, hsa-miR-6814-5p, hsa-miR-6851-3p, hsa-miR-1297, hsa-miR-507, hsa-miR-199b-3p, hsa-miR-1234-3p, hsa-miR-6085, hsa-miR-6825-5p, hsa-miR-5186, hsa-miR-1976, hsa-miR-496, hsa-miR-3616-5p, hsa-miR-1252-3p, hsa-miR-8089, hsa-miR-3179, hsa-miR-320d, hsa-miR-4694-3p, hsa-miR-1197, hsa-miR-1268b, hsa-miR-4716-5p, hsa-miR-513c-5p, hsa-miR-411-5p, hsa-miR-1912-3p, hsa-miR-6733-5p,
hsa-miR-8071, hsa-miR-4713-5p, hsa-miR-3125, hsa-miR-6721-5p, hsa-miR-4700-3p, hsa-miR-2467-3p, hsa-miR-3152-5p, hsa-miR-6788-5p, hsa-miR-34a-3p, hsa-miR-376c-3p, hsa-miR-3191-5p, hsa-miR-1296-5p, hsa-miR-3942-3p, hsa-miR-4783-3p, hsa-miR-6796-5p, hsa-miR-519a-3p, hsa-miR-4309, hsa-miR-658, hsa-miR-6876-5p, hsa-miR-190a-5p, hsa-miR-216b-5p, hsa-miR-146a-5p, hsa-miR-325, hsa-miR-3118, hsa-miR-302c-3p,
hsa-miR-9-5p, hsa-miR-887-5p, hsa-miR-6783-3p, hsa-miR-548c-3p, hsa-miR-7973, hsa-miR-4263, hsa-miR-4494, hsa-let-7g-3p, hsa-let-7f-5p, hsa-miR-6807-5p, hsa-miR-519c-3p, hsa-miR-30e-5p, hsa-miR-577, hsa-miR-6128, hsa-miR-7152-5p, hsa-miR-1304-3p, hsa-miR-24-2-5p, hsa-miR-4299, hsa-miR-4724-3p, hsa-miR-6127, hsa-miR-5190, hsa-miR-4756-5p, hsa-miR-200c-5p, hsa-miR-4509, hsa-miR-3912-3p,
hsa-miR-142-5p, hsa-miR-4510, hsa-miR-6745, hsa-miR-4782-5p, hsa-miR-202-5p, hsa-miR-7977, hsa-miR-548av-3p, hsa-miR-125a-3p, hsa-miR-4718, hsa-miR-382-3p, hsa-miR-3184-5p, hsa-miR-4433b-5p, hsa-miR-5581-5p, hsa-miR-193a-5p, hsa-miR-9500, hsa-miR-5586-3p, hsa-miR-5196-3p, hsa-miR-514b-5p, hsa-miR-2681-3p, hsa-let-7c-3p, hsa-miR-4740-3p, hsa-miR-6089, hsa-miR-500a-3p, hsa-miR-6871-3p, hsa-miR-6762-5p,
hsa-miR-4691-3p, hsa-miR-328-3p, hsa-miR-5591-3p, hsa-miR-7975, hsa-miR-134-5p, hsa-miR-372-3p, hsa-miR-523-5p, hsa-miR-6716-5p, hsa-miR-4430, hsa-miR-21-5p, hsa-miR-4685-5p, hsa-miR-6749-3p, hsa-miR-765, hsa-miR-302e, hsa-miR-573, hsa-miR-4763-3p, hsa-miR-4472, hsa-miR-5691, hsa-miR-8068, hsa-let-7a-3p, hsa-miR-4483, hsa-miR-4530, hsa-miR-648, hsa-miR-6756-3p, hsa-miR-4797-3p,
hsa-miR-329-3p, hsa-miR-766-5p, hsa-miR-5685, hsa-miR-5680, hsa-miR-203a-3p, hsa-miR-548t-5p, hsa-miR-4698, hsa-miR-548h-3p, hsa-miR-6806-3p, hsa-miR-363-3p, hsa-miR-578, hsa-miR-7111-5p, hsa-miR-6848-3p, hsa-miR-3915, hsa-miR-361-3p, hsa-miR-3613-3p, hsa-miR-4463, hsa-miR-6769b-5p, hsa-miR-3187-3p, hsa-miR-6513-5p, hsa-miR-548d-3p, hsa-miR-383-5p, hsa-miR-8085, hsa-miR-6857-5p, hsa-miR-5011-3p,
hsa-miR-6843-3p, hsa-miR-4260, hsa-miR-3198, hsa-miR-1306-5p, hsa-miR-6805-3p, hsa-miR-198, hsa-miR-4649-3p, hsa-miR-1238-3p, hsa-miR-6847-5p, hsa-miR-543, hsa-miR-5692a, hsa-miR-1246, hsa-miR-885-3p, hsa-miR-4696, hsa-miR-6813-5p, hsa-miR-429, hsa-miR-3148, hsa-miR-7851-3p, hsa-miR-4753-3p, hsa-miR-708-3p, hsa-miR-3686, hsa-miR-1290, hsa-miR-520g-5p, hsa-miR-107, hsa-miR-5701,
hsa-miR-136-3p, hsa-miR-6864-3p, hsa-miR-6780a-3p, hsa-miR-512-3p, hsa-miR-4793-3p, hsa-miR-4255, hsa-miR-4773, hsa-miR-6876-3p, hsa-miR-24-1-5p, hsa-miR-1183, hsa-miR-4732-5p, hsa-miR-7-1-3p, hsa-miR-567, hsa-miR-375-3p, hsa-miR-92b-3p, hsa-miR-4446-5p, hsa-miR-6758-5p, hsa-miR-3667-3p, hsa-miR-185-3p, hsa-miR-6856-5p, hsa-miR-7162-3p, hsa-miR-143-5p, hsa-miR-5000-5p, hsa-miR-519d-5p, hsa-miR-6878-3p,
hsa-miR-1269a, hsa-miR-6787-3p, hsa-miR-6755-5p, hsa-miR-1182, hsa-miR-579-3p, hsa-miR-4633-5p, hsa-miR-635, hsa-miR-144-3p, hsa-miR-3978, hsa-miR-5585-3p, hsa-miR-6511a-5p, hsa-miR-3153, hsa-miR-4780, hsa-miR-1262, hsa-miR-302f, hsa-miR-19a-3p, hsa-miR-4776-3p, hsa-miR-450b-3p, hsa-miR-195-3p, hsa-miR-3617-3p, hsa-miR-518c-5p, hsa-miR-20a-5p, hsa-miR-6736-3p, hsa-miR-6715b-3p, hsa-miR-499a-3p,
hsa-miR-3164, hsa-miR-4650-3p, hsa-miR-1292-5p, hsa-miR-6742-3p, hsa-miR-6722-3p, hsa-miR-6720-3p, hsa-miR-148b-3p, hsa-miR-4692, hsa-miR-4311, hsa-miR-6833-3p, hsa-miR-3714, hsa-miR-5694, hsa-miR-1825, hsa-miR-6797-5p, hsa-miR-106a-5p, hsa-miR-3922-3p, hsa-miR-1202, hsa-miR-1278, hsa-miR-4458, hsa-miR-550a-3-5p, hsa-miR-520f-5p, hsa-miR-7156-3p, hsa-miR-548aj-3p, hsa-miR-450a-1-3p, hsa-miR-652-3p,
hsa-miR-3119, hsa-miR-6766-5p, hsa-miR-125b-5p, hsa-miR-6886-5p, hsa-miR-6727-5p, hsa-miR-4446-3p, hsa-miR-627-5p, hsa-miR-6895-5p, hsa-miR-219a-1-3p, hsa-miR-2467-5p, hsa-miR-3614-5p, hsa-miR-557, hsa-miR-6130, hsa-miR-6799-5p, hsa-miR-3660, hsa-miR-6826-5p, hsa-miR-4683, hsa-miR-1267, hsa-miR-4749-5p, hsa-miR-3149, hsa-miR-1306-3p, hsa-miR-6877-3p, hsa-miR-15b-3p, hsa-miR-6873-5p, hsa-miR-548bb-3p,
hsa-miR-4474-5p, hsa-miR-3977, hsa-miR-340-5p, hsa-miR-664b-3p, hsa-miR-1260a, hsa-miR-4496, hsa-miR-510-5p, hsa-miR-6129, hsa-miR-6737-3p, hsa-miR-4750-5p, hsa-miR-3920, hsa-miR-6816-3p, hsa-miR-6848-5p, hsa-miR-6720-5p, hsa-miR-4254, hsa-miR-4465, hsa-miR-3192-3p, hsa-miR-520a-3p, hsa-miR-7-5p, hsa-miR-3670, hsa-miR-3665, hsa-miR-374a-5p, hsa-miR-376b-3p, hsa-miR-744-3p, hsa-miR-449c-5p,
hsa-miR-92a-1-5p, hsa-miR-103a-2-5p, hsa-miR-192-5p, hsa-miR-889-5p, hsa-miR-1231, hsa-miR-520c-5p, hsa-miR-4529-3p, hsa-miR-592, hsa-miR-5572, hsa-miR-759, hsa-miR-4482-5p, hsa-miR-5007-3p, hsa-miR-25-5p, hsa-miR-7161-5p, hsa-miR-6500-3p, hsa-miR-431-5p, hsa-miR-5009-5p, hsa-miR-6875-3p, hsa-miR-1245b-3p, hsa-miR-33a-5p, hsa-miR-589-3p, hsa-miR-196b-5p, hsa-miR-511-5p, hsa-miR-4437, hsa-miR-1281,
hsa-miR-5001-5p, hsa-miR-20b-3p, hsa-miR-373-3p, hsa-miR-133a-3p, hsa-miR-4794, hsa-miR-3136-5p, hsa-miR-6790-3p, hsa-miR-1208, hsa-miR-373-5p, hsa-miR-8073, hsa-miR-4804-3p, hsa-miR-4644, hsa-miR-4775, hsa-miR-466, hsa-miR-6841-5p, hsa-miR-3144-5p, hsa-miR-6734-3p, hsa-miR-4646-5p, hsa-miR-487a-3p, hsa-miR-378a-5p, hsa-miR-6516-5p, hsa-miR-6131, hsa-miR-3944-3p, hsa-miR-95-5p, hsa-miR-6851-5p,
hsa-miR-449a, hsa-miR-5580-3p, hsa-miR-885-5p, hsa-miR-6782-5p, hsa-miR-5004-5p, hsa-miR-583, hsa-miR-16-5p, hsa-miR-19b-3p, hsa-miR-526b-3p, hsa-miR-503-5p, hsa-miR-6743-5p, hsa-miR-4492, hsa-miR-1284, hsa-miR-548ah-3p, hsa-miR-4744, hsa-miR-136-5p, hsa-miR-1910-3p, hsa-miR-3620-5p, hsa-miR-495-3p, hsa-miR-23b-5p, hsa-miR-7106-5p, hsa-miR-30c-5p, hsa-miR-935, hsa-miR-5681a, hsa-miR-6747-3p,
hsa-miR-513a-3p, hsa-miR-4762-3p, hsa-miR-1304-5p, hsa-miR-562, hsa-miR-6165, hsa-miR-4706, hsa-miR-324-5p, hsa-miR-339-5p, hsa-miR-147a, hsa-miR-4423-5p, hsa-miR-1343-3p, hsa-miR-6805-5p, hsa-miR-138-5p, hsa-miR-4660, hsa-miR-646, hsa-miR-4450, hsa-miR-4679, hsa-miR-548x-3p, hsa-miR-4739, hsa-miR-767-5p, hsa-miR-8072, hsa-miR-6886-3p, hsa-miR-607, hsa-miR-3133, hsa-miR-3606-3p,
hsa-miR-548g-5p, hsa-miR-6798-3p, hsa-miR-4795-5p, hsa-miR-4666a-3p, hsa-miR-4757-5p, hsa-miR-4701-3p, hsa-miR-6866-5p, hsa-miR-367-3p, hsa-miR-509-3-5p, hsa-miR-5193, hsa-miR-125a-5p, hsa-miR-6866-3p, hsa-miR-3611, hsa-miR-4470, hsa-miR-4770, hsa-miR-23b-3p, hsa-miR-548aq-3p, hsa-miR-597-3p, hsa-miR-580-3p, hsa-miR-552-3p, hsa-miR-4307, hsa-miR-3127-3p, hsa-miR-670-3p, hsa-miR-3181, hsa-miR-300,
hsa-miR-27b-3p, hsa-miR-4316, hsa-miR-200c-3p, hsa-miR-33b-5p, hsa-miR-654-5p, hsa-miR-365a-5p, hsa-miR-6856-3p, hsa-miR-3612, hsa-miR-199b-5p, hsa-miR-1279, hsa-miR-4637, hsa-miR-34a-5p, hsa-miR-2115-3p, hsa-miR-6865-3p, hsa-miR-7847-3p, hsa-miR-371a-3p, hsa-miR-6084, hsa-miR-3658, hsa-miR-558, hsa-miR-6765-3p, hsa-miR-5682, hsa-miR-3622a-3p, hsa-miR-4428, hsa-miR-302b-3p, hsa-miR-155-3p,
hsa-miR-655-5p, hsa-miR-654-3p, hsa-miR-29b-3p, hsa-miR-6867-3p, hsa-miR-1273c, hsa-miR-4747-5p, hsa-miR-4667-3p, hsa-miR-4701-5p, hsa-miR-3973, hsa-miR-520d-5p, hsa-miR-4742-3p, hsa-miR-548ac, hsa-miR-4709-5p, hsa-miR-135a-5p, hsa-miR-1248, hsa-miR-330-5p, hsa-let-7a-2-3p, hsa-miR-30c-2-3p, hsa-miR-597-5p, hsa-miR-6887-3p, hsa-miR-7107-5p, hsa-miR-664a-5p, hsa-miR-342-3p, hsa-miR-6764-3p, hsa-miR-3130-5p,
hsa-miR-519b-5p, hsa-miR-6889-5p, hsa-miR-2054, hsa-miR-630, hsa-miR-224-5p, hsa-miR-5584-3p, hsa-miR-8080, hsa-miR-133b, hsa-miR-6831-5p, hsa-miR-4297, hsa-miR-1229-3p, hsa-miR-5579-3p, hsa-miR-34b-5p, hsa-miR-205-3p, hsa-miR-483-5p, hsa-miR-6869-5p, hsa-miR-499b-3p, hsa-miR-6857-3p, hsa-miR-4728-5p, hsa-miR-6817-3p, hsa-miR-30d-3p, hsa-miR-519d-3p, hsa-let-7f-1-3p, hsa-miR-381-3p, hsa-miR-6751-5p,
hsa-miR-129-5p, hsa-miR-130a-5p, hsa-miR-320b, hsa-miR-3147, hsa-miR-6792-3p, hsa-miR-3121-3p, hsa-miR-3185, hsa-miR-4290, hsa-miR-6893-5p, hsa-miR-4252, hsa-miR-1324, hsa-miR-548aw, hsa-miR-625-5p, hsa-miR-548ai, hsa-miR-3689a-5p, hsa-miR-1271-3p, hsa-miR-548ao-5p, hsa-miR-6859-5p, hsa-miR-550a-3p, hsa-miR-7852-3p, hsa-miR-4750-3p, hsa-miR-324-3p, hsa-miR-764, hsa-miR-3919, hsa-miR-6845-3p,
hsa-miR-127-5p, hsa-miR-3116, hsa-miR-8082, hsa-miR-631, hsa-miR-519a-5p, hsa-miR-412-3p, hsa-miR-6516-3p, hsa-miR-3689e, hsa-miR-513b-5p, hsa-miR-3620-3p, hsa-miR-199a-3p, hsa-miR-4521, hsa-miR-548ah-5p, hsa-miR-6759-3p, hsa-miR-3176, hsa-miR-1468-3p, hsa-miR-504-3p, hsa-miR-4690-3p, hsa-miR-4639-5p, hsa-miR-6854-5p, hsa-miR-1283, hsa-miR-2114-3p, hsa-miR-487b-3p, hsa-miR-371b-3p, hsa-miR-520a-5p,
hsa-miR-30d-5p, hsa-miR-376a-3p, hsa-miR-4639-3p, hsa-miR-3151-3p, hsa-miR-6778-3p, hsa-miR-4675, hsa-miR-640, hsa-miR-7843-5p, hsa-miR-4714-5p, hsa-miR-380-5p, hsa-miR-208a-3p, hsa-miR-16-1-3p, hsa-miR-8060, hsa-miR-6860, hsa-miR-4686, hsa-miR-6893-3p, hsa-miR-1-3p, hsa-miR-331-3p, hsa-miR-513a-5p, hsa-miR-7978, hsa-miR-151a-5p, hsa-miR-7110-3p, hsa-miR-3194-3p, hsa-miR-125b-2-3p, hsa-miR-23a-3p,
hsa-miR-6776-5p, hsa-miR-1277-5p, hsa-miR-223-5p, hsa-miR-503-3p, hsa-miR-6800-3p, hsa-miR-6771-5p, hsa-miR-6746-5p, hsa-miR-3662, hsa-miR-548ba, hsa-miR-940, hsa-miR-548v, hsa-miR-153-3p, hsa-miR-212-5p, hsa-miR-1199-5p, hsa-miR-6515-3p, hsa-miR-23a-5p, hsa-miR-619-5p, hsa-miR-3174, hsa-miR-15b-5p, hsa-miR-195-5p, hsa-miR-3074-5p, hsa-miR-4487, hsa-miR-633, hsa-miR-17-5p, hsa-miR-4778-3p,
hsa-miR-6771-3p, hsa-miR-152-3p, hsa-miR-34b-3p, hsa-miR-2110, hsa-miR-181b-2-3p, hsa-miR-6868-3p, hsa-miR-4742-5p, hsa-miR-4720-3p, hsa-miR-17-3p, hsa-miR-6818-5p, hsa-miR-152-5p, hsa-miR-4769-5p, hsa-miR-224-3p, hsa-miR-4433a-3p, hsa-miR-3972, hsa-miR-4320, hsa-miR-942-5p, hsa-miR-766-3p, hsa-miR-8062, hsa-miR-181c-5p, hsa-miR-3191-3p, hsa-miR-532-5p, hsa-miR-6832-5p, hsa-miR-3682-5p, hsa-miR-758-5p,
hsa-miR-6803-5p, hsa-miR-3689a-3p, hsa-miR-4464, hsa-miR-618, hsa-miR-3691-3p, hsa-miR-4697-3p, hsa-miR-4760-3p, hsa-miR-539-5p, hsa-miR-3622b-5p, hsa-miR-4673, hsa-miR-5588-3p, hsa-miR-2392, hsa-miR-877-5p, hsa-miR-513b-3p, hsa-miR-5590-5p, hsa-miR-27a-3p, hsa-miR-1185-2-3p, hsa-miR-6779-5p, hsa-miR-6132, hsa-miR-4663, hsa-miR-6792-5p, hsa-miR-25-3p, hsa-miR-6769b-3p, hsa-miR-338-3p, hsa-miR-1470,
hsa-miR-4516, hsa-miR-3927-5p, hsa-miR-4267, hsa-miR-5088-3p, hsa-miR-887-3p, hsa-miR-15a-3p, hsa-miR-4495, hsa-miR-4292, hsa-miR-200a-3p, hsa-miR-3689d, hsa-miR-5703, hsa-miR-3680-3p, hsa-miR-4781-3p, hsa-miR-6077, hsa-miR-5692c, hsa-miR-7151-3p, hsa-miR-4501, hsa-miR-3652, hsa-miR-4691-5p, hsa-miR-4756-3p, hsa-miR-129-2-3p, hsa-miR-586, hsa-miR-509-5p, hsa-miR-128-3p, hsa-miR-4436b-3p,
hsa-miR-29b-1-5p, hsa-miR-519c-5p, hsa-miR-6837-5p, hsa-miR-8059, hsa-miR-3646, hsa-miR-4749-3p, hsa-miR-4306, hsa-miR-4524a-3p, hsa-miR-4432, hsa-miR-5696, hsa-miR-4666b, hsa-miR-516b-5p, hsa-miR-7152-3p, hsa-miR-3674, hsa-miR-3124-3p, hsa-miR-410-3p, hsa-miR-7158-3p, hsa-miR-337-3p, hsa-miR-4727-5p, hsa-miR-508-5p, hsa-miR-4659b-3p, hsa-miR-491-5p, hsa-miR-6806-5p, hsa-miR-3675-3p, hsa-miR-4485-5p,
hsa-miR-1321, hsa-miR-6740-5p, hsa-miR-142-3p, hsa-miR-625-3p, hsa-miR-548av-5p, hsa-miR-122-3p, hsa-miR-23c, hsa-miR-1236-3p, hsa-miR-4638-5p, hsa-miR-335-5p, hsa-miR-6760-5p, hsa-miR-1285-3p, hsa-miR-3065-5p, hsa-miR-4774-3p, hsa-miR-4301, hsa-miR-92a-3p, hsa-miR-891a-3p, hsa-miR-5586-5p, hsa-miR-4456, hsa-miR-4425, hsa-miR-4433a-5p, hsa-miR-515-3p, hsa-miR-6764-5p, hsa-miR-663a, hsa-miR-486-5p,
hsa-miR-1269b, hsa-miR-3156-3p, hsa-miR-4801, hsa-miR-548m, hsa-miR-6748-5p, hsa-miR-1268a, hsa-miR-4314, hsa-miR-3935, hsa-miR-301a-3p, hsa-miR-2116-5p, hsa-miR-6774-5p, hsa-miR-876-5p, hsa-miR-190a-3p, hsa-miR-6728-5p, hsa-miR-29a-5p, hsa-miR-425-3p, hsa-miR-193a-3p, hsa-miR-423-5p, hsa-miR-6794-3p, hsa-miR-6892-3p, hsa-miR-542-3p, hsa-miR-4685-3p, hsa-miR-346, hsa-miR-596, hsa-miR-200b-3p,
hsa-miR-4270, hsa-miR-4257, hsa-miR-6821-3p, hsa-miR-512-5p, hsa-miR-8056, hsa-miR-548l, hsa-miR-4731-5p, hsa-miR-338-5p, hsa-miR-488-5p, hsa-miR-494-3p, hsa-miR-548ax, hsa-miR-4762-5p, hsa-miR-5688, hsa-miR-518a-3p, hsa-miR-132-3p, hsa-miR-4662a-5p, hsa-miR-600, hsa-miR-3692-3p, hsa-miR-6875-5p, hsa-miR-5088-5p, hsa-miR-4741, hsa-miR-3622b-3p, hsa-miR-5582-3p, hsa-miR-3679-3p, hsa-miR-124-3p,
hsa-miR-6810-5p, hsa-miR-4537, hsa-miR-7850-5p, hsa-miR-6133, hsa-miR-548f-3p, hsa-miR-5690, hsa-miR-335-3p, hsa-miR-4528, hsa-miR-873-3p, hsa-miR-1291, hsa-miR-4471, hsa-miR-379-3p, hsa-miR-203b-3p, hsa-miR-665, hsa-miR-4729, hsa-miR-6877-5p, hsa-miR-576-3p
